Set: increased igg3 level
Species: Mus musculus (genes given as human orthologs)
Database: Harmonizome dataset MPO Gene-Phenotype Associations
Description: greater than normal immunoglobulin class G3 level (Mammalian Phenotype Ontology, MP_0008502)
Link: http://www.informatics.jax.org/searches/Phat.cgi?id=MP:0008502
Set type: phenotype
Association: gene-phenotype associations from phenotyping studies of knockout mice
Measurement: association by various assays depending on phenotype

Genes (26):
BIRC3, CD1D, CD40, CD81, CH25H, DLK1, ESR1, FAS, FCGR2B, FCMR, GAPT, ICOS, IGHM, IL13RA1, LCK, PDCD1, PRKAB1, PTPN22, RGS13, SAMSN1, SH2B2, SIAE, TNFRSF21, TNIP1, TYROBP,
ZC3H12A
